HuBMAP ASCT+B Augmented with RNA-seq Coexpression
Organism: Homo sapiens
Source: Harmonizome
Anatomical structure and cell type biomarker annotations from the HuBMAP ASCT+B tables, augmented with RNA-seq coexpression data from ARCHS4

NTNG1, PITX2 (Brain_CT2_Mmb 330)
CD69, CXCR6, ITGA1, NCAM1, TBX21 (Liver_CT1_NK)
NRXN1, NRXN3, PLP1, S100B, SOX10 (Heart_CT1_Schwann Cell)
EMCN, FLT1, PECAM1 (Kidney_CT1_Endothelial Cell)
ABCB11, CYP2D6, MME (Liver_CT1_hepatocyte)
CD1D, CXCR6 (Liver_CT1_iNKT)
ANLN, CARNS1, MOBP, SLC5A11, TF (Brain_CT2_Oligo 44)
ABCA8, FMO2 (Brain_CT2_Fbl 27)
ABCC9, KCNJ8, RGS5 (Heart_CT1_pericyte)
CD36, NPSR1 (Brain_CT2_DLNP 88)
SIGLEC1, THY1 (Spleen_CT1_Stromal Cell)
ADGRD2, DTHD1 (Brain_CT2_Epen 67)
C1QTNF5, FOLR1 (Brain_CT2_COP 75)
CD79A, DCX, HLA-DRA, JCHAIN, KRT20, MS4A1 (Kidney_CT1_B cell)
CCL2, MMP3, RCAN1 (Knee_CT2_Homeostatic Chodrocyte)
CD19, CD27, KRT20, MS4A1 (Spleen_CT1_Switched B Cell)
BMP5, C7 (Brain_CT2_Fbl 24)
IL1R1, SRGN (Brain_CT2_VendV 17)
ITGA1, TBX21 (Liver_CT1_Pit cell)
OPALIN, PLP1 (Brain_CT2_Oligo 47)
ACTA2, CSPG4, DES, PDGFRB (Placenta_CT1_pericyte)
CX3CR1, OLR1 (Brain_CT2_Mgl 7)
LAMA2 (Brain_CT2_Bgl 51)
MAFA, NKX6-1, PDX1, UCHL1 (Pancreas_CT2_Beta cell)
ADRA1A, PLPP3, PTPRT (Brain_CT2_DLNP 86)
UCHL1 (Pancreas_CT2_Epsilon cell)
CD27, CXCR4, IRF4, JCHAIN, SDC1, XBP1 (Spleen_CT1_Plasmablast)
BCAS1 (Brain_CT2_COP 38)
EVI2B, HCLS1, LAPTM5, SELPLG, SRGN (Brain_CT2_Mgl 4)
P2RY12, P2RY13 (Brain_CT2_Mgl 11)
